Organism: Homo sapiens
Source: Gene Ontology annotations
Aspect: biological process
Evidence codes: IMP mutant phenotype

Genes annotated directly (1):
- MIR34A (microRNA 34a): involved in, IMP (occurs in mononuclear cell of bone marrow; part of cellular response to starvation) PMID:22651868

Further genes annotated to more specific terms (24):
ADAM8 ANXA1 BBC3 CCL5 CD274 CDKN2A FCAR FNIP1 HCAR2 IDO1 IL10 LGALS16 LGALS9 LYN MEF2C MIAT PERP PIK3CB PIK3CD PRELID1 RAPGEF2 SIRT1 TP53 ZC3H8

GO term: positive regulation of leukocyte apoptotic process
Any process that activates or increases the frequency, rate or extent of leukocyte apoptotic process.
Identifier: GO:2000108
Parent terms: is a positive regulation of apoptotic process; is a regulation of leukocyte apoptotic process
Regulates: positively regulates leukocyte apoptotic process
Child terms with annotated genes: positive regulation of neutrophil apoptotic process (5); positive regulation of lymphocyte apoptotic process (13); positive regulation of macrophage apoptotic process (4); positive regulation of dendritic cell apoptotic process (3)
